Organism: Homo sapiens
Source: Harmonizome dataset Pathway Commons Protein-Protein Interactions
Set type: interacting protein
Association: protein-protein associations from low-throughput or high-throughput protein-protein interaction data
Measurement: association by data aggregation

Genes (2):
- BAZ1B (bromodomain adjacent to zinc finger domain 1B)
- NRF1 (nuclear respiratory factor 1)

Gene list: RHD
Rh blood group, D antigen. The Rh blood group system is the second most clinically significant of the blood groups, second only to ABO. It is also the most polymorphic of the blood groups, with variations due to deletions, gene conversions, and missense mutations. The Rh blood group includes this gene, which encodes the RhD protein, and a second gene that encodes both the RhC and RhE antigens on a single polypeptide. The two genes, and a third unrelated gene, are found in a cluster on chromosome 1. The classification of Rh-positive and Rh-negative individuals is determined by the presence or absence of the highly immunogenic RhD protein on the surface of erythrocytes. Multiple transcript variants encoding different isoforms have been found for this gene. [provided by RefSeq, Jul 2008] (NCBI Entrez Gene Database, 6007)
Link: http://www.ncbi.nlm.nih.gov/gene/6007
